Signature: StemCell_West07_350genes
Species: Homo sapiens
Database: GeneSigDB
Description: Table S2a. Upregulated in Tumor Relative to Normal
Tissue: Stem Cell
Study organism: Human
Platform: affy_U133A
Source paper: PMID 17234769, TableS2a1

Genes (301):
ABCC1, AC000120.8, AC026271.3, ACAT2, ACLY, ACOT7, ACSM3, ACTR2, ANGPT2, ANKHD1-EIF4EBP3, ANKMY2, ANXA4, AP001468.1, AREL1, ARF3, ARPC3, ARPC5L, ASPM, ATP13A1, ATP1A1, ATP6V0B, ATP6V1G1, AURKA, BABAM1, BARD1,
BICD2, BRD3, BUB1, BUB1B, BUB3, BZW2, CAD, CAND1, CAPZA1, CCNB1, CCNE1, CCT6A, CD164, CDC123, CDC23, CDC25A, CDC25C, CDC50A, CDCA3, CDK1, CDK17, CDK5RAP2, CDK8, CEBPG, CENPF,
CENPM, CEP43, CEP76, CHAF1A, CLINT1, CMC2, CNOT8, COL4A2, COPE, CTC-338M12.4, DAP3, DCAF15, DCTN2, DDA1, DDX39A, DHCR7, DICER1, DNAJB1, DNAJB6, DNAJC6, DNMT1, DOLK, DPP3, DTL, DYNC1H1,
EBP, EIF2S2, ELF4, ELMO2, ELOVL6, ENO1, ENSA, EPB41L4B, EPRS1, ERG28, ERP29, ESPL1, EXTL2, EZH2, FABP3, FAM32A, FANCI, FBN2, FDFT1, FDPS, FGFR1, FGFR4, FOXM1, GADD45A, GAPDH,
GAPVD1, GGH, GLO1, GLRX2, GMNN, GNG5, GNRHR, GPHRB, GRIN2C, H2AZ1, HDAC1, HMGB2, HMGCR, HMGCS1, HOMER1, HSD17B7, HSF2, HSPA13, IARS1, ICMT, IGF2, IGF2BP3, IGF2R, IL32, INHA,
INS-IGF2, INTS7, JAG1, JAKMIP2, KB-1183D5.9, KDM4B, KHNYN, KIF14, KIF1B, KIF20A, KIF2C, KIF3C, KIF5B, KMT5A, KPNA3, LGALS8, LPIN1, LSM4, LSM5, LSS, MAD1L1, MAPK6, MAPRE1, MARS1, MCM2,
MCUR1, MED27, MED8, MELK, MICA, MICB, MLF1, MRPL18, MSMO1, MTF2, MTHFD2, MVD, MVK, MYO9B, NAA35, NADK, NEK2, NEU1, NNT, NOL8, NPTX2, NR1H4, NRAS, NUDT1, OAZ1,
ORC6, P4HA2, PANK3, PARPBP, PBK, PCLAF, PCSK6, PCYOX1L, PDE4B, PI4KB, PIGK, PIR, PLA2G15, PLEKHB2, PLXNC1, PMAIP1, POLE3, POLR2K, PPIA, PRC1, PRDM4, PRRC2C, PSMA3, PSMB7, PSMC2,
PSMD11, PSMD14, PSME4, PTP4A2, PTTG1, QTRT2, RACGAP1, RAD1, RAD23B, RALGPS1, RARS1, RDH11, RFC5, RFWD3, RHOBTB3, RIOK3, RNF34, RNGTT, RP1-170O19.21, RP11-446E9.1, RP11-700P18.1, RPAP3, RPN2, RRM2, RTCA,
RTN4, SART3, SC5D, SCD, SKP2, SLC16A1, SLC1A3, SLC20A1, SLC25A24, SLC2A6, SLC31A2, SLC35D1, SLC36A1, SLC7A11, SLC7A5, SMARCA4, SMC4, SNRPA1, SNX24, SNX6, SPARC, SPTLC1, SQLE, SRPRB, STC1,
STOM, STX12, STXBP1, SUCO, SUMF2, TAF9, TARBP2, TBC1D13, TBK1, TCP1, TDG, TFCP2, TMED9, TMEM106C, TMEM131L, TMEM41B, TMEM97, TMPO, TNFAIP3, TNPO1, TNPO3, TOP2A, TPD52L2, TPX2, TSC1,
TUBA1A, TUBA1B, TUBA1C, TUBB3, TUBB4A, TUBB4B, TWF1, TXN, TXNDC9, UBE2K, UBE2V2, UBL5, UFD1, USP14, VDAC1, VPS41, WDR77, WSB2, XPO1, XPO6, YIPF2, YKT6, ZBTB43, ZMPSTE24, ZWILCH,
ZWINT
